PD182698
Homo sapiens, Probes & Drugs

Targets (11):
- HDAC1 (histone deacetylase 1): biochemical pActivity 6.41; cellular pActivity 6.01
- HDAC10 (histone deacetylase 10): biochemical pActivity 6.41; cellular pActivity 6.01
- HDAC11 (histone deacetylase 11): biochemical pActivity 6.41; cellular pActivity 6.01
- HDAC2 (histone deacetylase 2): biochemical pActivity 6.41; cellular pActivity 6.01
- HDAC3 (histone deacetylase 3): biochemical pActivity 6.41; cellular pActivity 6.01
- HDAC4 (histone deacetylase 4): biochemical pActivity 6.41; cellular pActivity 6.01
- HDAC5 (histone deacetylase 5): biochemical pActivity 6.41; cellular pActivity 6.01
- HDAC6 (histone deacetylase 6): biochemical pActivity 6.41; cellular pActivity 6.01
- HDAC7 (histone deacetylase 7): biochemical pActivity 6.41; cellular pActivity 6.01
- HDAC8 (histone deacetylase 8): biochemical pActivity 5.41
- HDAC9 (histone deacetylase 9): biochemical pActivity 6.41; cellular pActivity 6.01
